NMD3P1
Homo sapiens, miEAA, NPInter mature

microRNAs (4):
hsa-miR-362-5p hsa-miR-330-3p hsa-miR-506-3p hsa-miR-6835-3p
